# somite development

Organism: Xenopus laevis
Source: Gene Ontology annotations
Aspect: biological process
Evidence codes: IEA electronic annotation; IEP expression pattern; IMP mutant phenotype

The progression of a somite from its initial formation to the mature structure. Somites are mesodermal clusters that are arranged segmentally along the anterior posterior axis of an embryo.

Genes annotated directly (3):
- fxr1.L (FMR1 autosomal homolog 1 L homeolog): acts upstream of or within, IMP PMID:32328638; IEA
- fxr1.S (FMR1 autosomal homolog 1 S homeolog): acts upstream of or within, IMP PMID:32328638; IEA
- mespb.L (mesoderm posterior homolog B L homeolog): acts upstream of or within, IEP PMID:18261720

Further genes annotated to more specific terms (5):
- grem1.L (gremlin 1, DAN family BMP antagonist L homeolog)
- ripply2.S (ripply transcriptional repressor 2 S homeolog)
- ripply2.2.S (ripply2 homolog, gene 2 S homeolog)
- foxb1.S (forkhead box B1 S homeolog)
- dhrs3.L (dehydrogenase/reductase (SDR family) member 3 L homeolog)

Identifier: GO:0061053
Parent terms: is a epithelium development; part of embryo development
Child terms with annotated genes: somitogenesis (5)
